Disease: mosaic variegated aneuploidy syndrome
Species: Xenopus tropicalis
Database: Alliance of Genome Resources disease annotations
Description: A syndrome that is characterized by cell mosaicism where at least one-quarter of cells have an abnormal number of chromosomes.
Identifier: DOID:0080688
Synonyms: mosaic variegated aneuplody microcephaly syndrome; mosaic variegated aneuploidy syndromes; Warburton-Anyane-Yeboa Syndrome
Parent terms: is a chromosomal disease; is a intellectual disability; is a microcephaly; is a syndrome
Child terms with annotated genes: mosaic variegated aneuploidy syndrome 4 (1); mosaic variegated aneuploidy syndrome 7 with inflammation and tumor predisposition (1); mosaic variegated aneuploidy syndrome 1 (1); mosaic variegated aneuploidy syndrome 2 (1); mosaic variegated aneuploidy syndrome 3 (1)
Evidence codes: IEA electronic annotation

Associated genes (2):
- slf2 (SMC5-SMC6 complex localization factor 2): implicated via orthology, IEA based on SLF2 (Hsa)
- smc5 (structural maintenance of chromosomes 5): implicated via orthology, IEA based on SMC5 (Hsa)

Further genes annotated to more specific terms (5):
trip13, cep57, cenatac, bub1b, mad1l1
